Compound: N-hydroxy-2,2-diphenylacetamide
Species: Homo sapiens
Database: Probes & Drugs

Targets (11):
- HDAC1 (histone deacetylase 1): cellular pActivity 5.34
- HDAC10 (histone deacetylase 10): cellular pActivity 5.34
- HDAC11 (histone deacetylase 11): cellular pActivity 5.34
- HDAC2 (histone deacetylase 2): biochemical pActivity 5.18
- HDAC3 (histone deacetylase 3): cellular pActivity 5.34
- HDAC4 (histone deacetylase 4): biochemical pActivity 6.6; cellular pActivity 5.54
- HDAC5 (histone deacetylase 5): biochemical pActivity 6.82; cellular pActivity 6.8
- HDAC6 (histone deacetylase 6): biochemical pActivity 4.96; cellular pActivity 4.96
- HDAC7 (histone deacetylase 7): biochemical pActivity 6.3; cellular pActivity 6.19
- HDAC8 (histone deacetylase 8): biochemical pActivity 4.18; cellular pActivity 4.37
- HDAC9 (histone deacetylase 9): biochemical pActivity 6.29; cellular pActivity 6.29
